Set: GTF3A human tf ARCHS4 coexpression
Species: Homo sapiens
Database: Enrichr library ARCHS4 TFs Coexp
Set type: genes whose expression correlates most with the named gene across public RNA-seq samples
Resource: http://amp.pharm.mssm.edu/archs4

Genes (299):
AC004057.1, AC004967.7, AC012314.1, AC012314.2, AC012314.3, AC012314.4, AC012314.5, AC012314.6, AC241585.1, ACADS, ACOT2, ADA, ADI1, ADISSP, ADRM1, AIF1, AK2, AKR7A2, ALG3, AMDHD2, APRT, ARF5, ARHGAP15, ARHGDIB, ARL6IP4,
ARMH1, ARPC2, ASB16, ATP23, ATP5F1D, AURKAIP1, B2M, BABAM1, BBLN, BCKDK, BP-2171C21.4, BST2, BTF3, C16orf86, C1QBP, C1QTNF4, CAT, CBFA2T3, CCDC124, CCDC85B, CCND3, CD320, CD52, CD53, CDCA4,
CDK2AP2, CFL1, CHIC2, CLEC11A, CLIC1, CMTM7, CNBP, CNPY3, COMMD7, COMT, COMTD1, COPE, COX5A, CYBA, CYC1, CYTL1, DAZAP2, DDX54, DEF6, DNAJC1, DOK1, DOK3, DPEP3, DPP7, DRAP1,
DUS3L, DUSP23, DUT, ECH1, EEF1D, EIF3F, EIF3G, EIF4EBP1, EIF5A, EMP3, EPDR1, EXOSC4, FADD, FAM174C, FAM30B, FAM30C, FARSA, FLI1, FLT3, FPGS, FTH1P23, GADD45GIP1, GALK1, GLRX2, GMFG,
GPX4, GSTK1, GUSB, HACD1, HAGH, HDAC1, HERC3, HINT2, HSD17B8, HSPBP1, IDH2, IFRD2, IGLL1, IL2RG, IMP3, INKA1, ISCU, ITGA4, JTB, KB-226F1.4, KCNN4, KLF1, LAGE3, LCK, LIMD2,
LMO2, LRRC75A, LSM4, LSM7, LYL1, MACROD1, MACROH2A1, MAF1, MAPKAPK3, MCM2, MCRIP2, MCUB, MED30, METTL26, MFNG, MIF, MPG, MRPL12, MRPL16, MRPL23, MRPL37, MRPL38, MRPL4, MRPL41, MRPL57,
MRPS26, MRPS34, MYC, MYDGF, MYL12A, NAA38, NAPRT, NCBP2AS2, NDUFAF3, NDUFS3, NDUFV1, NENF, NFE2, NIPSNAP2, NME4, NMI, NMRAL1, NR1H2, NRROS, NSMCE1, NT5C, NUBP2, NUDC, NUDT8, NXT1,
OAZ1, P2RX1, P2RY8, PARP16, PAXX, PDCD6, PFN1, PHB1, PIN1, POLD1, POLD2, POLE3, POLR2E, PPCS, PPP1CA, PPP4C, PRELID1, PRR13, PRSS21, PRSS57, PSMB10, PSMB8, PSMB9, PSMG1, PSPC1,
PTPN7, PTPRCAP, PVRIG, PXMP2, PYCARD, RAB5IF, RAB8A, RAC2, RALY, RANBP1, RASSF1, RBM3, RBM42, RCE1, RCSD1, RDH14, RER1, REX1BD, RGL4, RGS19, RNASEH2C, RNF126, RNF130, RNF167, RP11-69L16.5,
RP11-80H5.5, RP4-583P15.14, RPL18, RPL29, RPL35P2, RPP25, RPS2, RPS2P5, RPS6, S100A4, SAFB, SASH3, SCAND1, SDF2L1, SELENOH, SELL, SEPTIN6, SH3BGRL3, SH3KBP1, SHARPIN, SIGIRR, SIT1, SKAP1, SLBP, SLC25A15,
SLC25A6, SLC39A3, SLX1B, SMIM1, SMIM10, SNRPA, SNRPB, SPINK2, SPSB3, SRSF2, SSNA1, STING1, SUMO3, SYNGR2, TALDO1, TBC1D10C, TBCB, TFR2, THAP7, THEM6, THOC3, THOC6, TMC6, TMEM109, TMEM160,
TMSB4X, TRAC, TRADD, TRAF3IP3, TRAPPC1, TRAPPC5, TRAPPC6A, TRBC2, TRIM14, TSPAN32, TSPO, TTC36, TUFM, UCP2, UQCR11, UQCRFS1P1, VAMP8, WDR18, WDR46, YIF1B, ZFP36L2, ZNF593, ZNF764, ZNHIT2
